hypertrophic cardiomyopathy 9
Mus musculus, Alliance of Genome Resources disease annotations

A familial hypertrophic cardiomyopathy that has material basis in heterozygous mutation in the TTN gene on chromosome 2q31.

Identifier: DOID:0110315
Synonyms: cardiomyopathy, familial hypertrophic, 9; CMH9
Parent terms: is a familial hypertrophic cardiomyopathy
Evidence codes: IEA electronic annotation

Associated genes (1):
- Ttn (titin): implicated via orthology, IEA based on TTN (Hsa)
